Relations of Homo sapiens SPANXD in curated interaction databases, through Pathway Commons

SPANXD interacts with CSAG1 (IntAct) [PMID 32761762]; CSAG2 (IntAct) [PMID 32761762]; CSAG3 (IntAct) [PMID 32761762]; FLNA (IntAct/BioGRID) [PMID 32296183]; LMNA (BioGRID) [PMID 24623722]; SETBP1 (IntAct/BioGRID) [PMID 25416956, 32296183]; SPANXB1 (BioGRID) [PMID 33961781].